microRNA set: KRT85
Species: Homo sapiens
Database: miEAA, miRTarBase mature

microRNAs (1):
hsa-miR-30a-5p
